Organism: Homo sapiens
Source: miEAA, NPInter mature

microRNAs (5):
hsa-miR-615-3p, hsa-miR-766-3p, hsa-miR-769-3p, hsa-miR-877-3p, hsa-miR-93-3p

microRNA set: NBPF15
